Term: ICD10:G96
Species: Homo sapiens
Database: DISEASES (Jensen lab), knowledge channel; confidence from 1 to 5

Genes annotated directly (10):
- APOE (apolipoprotein E): confidence 4, AmyCo; UniProtKB-KW | confidence 5, MedlinePlus
- APP (amyloid beta precursor protein): confidence 4, AmyCo; UniProtKB-KW | confidence 5, MedlinePlus
- CTSD (cathepsin D): confidence 4, AmyCo; UniProtKB-KW
- HTT (huntingtin): confidence 4, AmyCo; UniProtKB-KW | confidence 5, MedlinePlus
- MAPT (microtubule associated protein tau): confidence 4, AmyCo; UniProtKB-KW | confidence 5, MedlinePlus
- PRNP (prion protein (Kanno blood group)): confidence 4, AmyCo | confidence 5, MedlinePlus
- SNCA (synuclein alpha): confidence 4, AmyCo; UniProtKB-KW | confidence 5, MedlinePlus
- SNCAIP (synuclein alpha interacting protein): confidence 4, AmyCo; UniProtKB-KW
- SOD1 (superoxide dismutase 1): confidence 4, AmyCo; UniProtKB-KW | confidence 5, MedlinePlus
- YWHAG (tyrosine 3-monooxygenase/tryptophan 5-monooxygenase activation protein gamma): confidence 4, AmyCo; UniProtKB-KW

Genes annotated directly: confidence 4, UniProtKB-KW (606):
AARS1, AARS2, ABCA2, ABCA7, ABHD16A, ACBD5, ACBD6, ACER3, ACO2, ACTB, ACTL6B, ADAM10, ADAM22, ADPRS, ADRA2B, ADSL, AFG2A, AFG2B, AFG3L2, AGO1, AGTPBP1, AIFM1, AIMP2, ALDH18A1, ALG14,
AMFR, ANO10, ANO3, ANXA11, AOPEP, AP2M1, AP3B2, AP4B1, AP4E1, AP4M1, AP4S1, AP5Z1, APLP1, ARFGEF1, ARHGEF9, ARL6IP1, ARSA, ARSB, ARV1, ASCC1, ATG5, ATG7, ATIC, ATP11A, ATP1A1,
ATP2A2, ATP2B3, ATP5MC3, ATP6AP2, ATP6V0A1, ATP6V0C, ATP6V1A, ATP7A, ATXN10, ATXN7, ATXN7-2, B4GALNT1, BAG3, BCAP31, BCKDK, BEAN1, BORCS8, CACNA1B, CACNA1C, CACNA1D, CACNA1E, CACNA1G, CACNA2D1, CACNA2D2, CAD,
CADM3, CAPN1, CAPRIN1, CASR, CCDC88A, CCDC88C, CCNF, CDK19, CDK5, CELF2, CERS1, CFAP276, CHCHD2, CHD5, CHKA, CHP1, CILK1, CIZ1, CLCN3, CLCN6, CLDN11, CLN3, CLN5, CLN6, CLN8,
CLPB, CNNM2, CNP, CNPY3, CNR1, CNTN2, CNTNAP2, COA7, COASY, COL6A3, COQ4, COQ7, COQ8A, COX6A1, CPA6, CPLX1, CPSF3, CPT1C, CRAT, CRELD1, CSNK2B, CTSF, CUL3, CUX2, CWF19L1,
CYFIP2, CYLD, CYP2U1, DAB1, DAGLA, DALRD3, DAO, DBN1, DCAF8, DCX, DDHD1, DDHD2, DEAF1, DEGS1, DENND5A, DHDDS, DHTKD1, DIAPH1, DLL1, DMXL2, DNAJB2, DNAJC13, DNAJC3, DNAJC5, DNAJC6,
DNM2, DOCK7, DPP6, DRD5, DST, DSTYK, DTYMK, ECHS1, EEF1A2, EEF2, EEFSEC, EGR2, EIF2AK2, EIF2S3, EIF4G1, ELOVL4, ELOVL5, ELP1, ELP3, EMC1, EMILIN1, EML1, ENTPD1, EPRS1, ERLIN1,
ERLIN2, EXOC2, EXOC7, EXOC8, EXOSC1, EXOSC8, EXOSC9, EXT2, FAR1, FARS2, FARSB, FAT2, FBLN5, FBP2, FBXO28, FBXO7, FDXR, FGD4, FGF12, FGF13, FGGY, FICD, FITM2, FLVCR1, FOLR1,
FRRS1L, FTH1, FZR1, GABBR2, GABRA2, GABRA3, GABRA5, GABRB2, GAD1, GAL, GALC, GAN, GBA2, GBF1, GCSH, GDAP1, GDAP2, GIGYF2, GJB1, GLS, GLUL, GNAI1, GNAL, GNAO1, GNB4,
GON7, GOSR2, GOT2, GRIA2, GRID2, GRIK2, GRIN1, GRIN2A, GRIN2B, GRIN2D, GRM1, GRM7, GSK3A, GSK3B, GSX2, GUF1, HACE1, HARS1, HCN2, HCN4, HDAC4, HEXA, HEXB, HID1, HIKESHI,
HIP1, HK1, HNRNPU, HPCA, HPDL, HSD17B10, HSPD1, HTRA2, HYCC1, IBA57, IER3IP1, INF2, IREB2, IRF2BPL, ITM2B, ITPR1, ITPR3, JAG1, KCNA2, KCNA4, KCNC1, KCNC2, KCNC3, KCND2, KCND3,
KCNH1, KCNH5, KCNJ10, KCNK4, KCNMA1, KCNN2, KCNT2, KCTD17, KCTD7, KIDINS220, KIF1A, KIF1B, KIF1C, KIF5A, KLC2, KMT2B, KPNA3, LAGE3, LETM1, LITAF, LMNA, LMNB2, LNPK, LRP12, LRSAM1,
MAG, MAL, MARCHF6, MARS1, MARS2, MAST3, MATR3-2, MBP, MDH2, MECR, MED11, MED25, MEF2C, MFN2, MFSD8, MME, MORC2, MPV17, MT-ND1, MT-ND2, MT-ND4, MT-ND6, MTHFS, MTMR2, MTOR,
MTPAP, MTRFR, NACC1, NAGA, NAGLU, NALCN, NAPB, NARS1, NAXD, NAXE, NBEA, NCDN, NDRG1, NECAP1, NEFL, NEK1, NEUROD2, NFU1, NGF, NHLRC2, NIPA1, NKX6-2, NOTCH2NLA, NOTCH2NLC, NPTX1,
NR4A2, NRROS, NSF, NSRP1, NT5C2, NTRK2, NUP107, NUP133, NUP54, OPA1, OSGEP, OTUD6B, OXR1, P4HTM, PACS2, PAK1, PARS2, PCDH12, PCDH19, PCLO, PCNA, PCYT2, PDK3, PDXK, PDYN,
PHF21A, PHF6, PI4K2A, PI4KA, PIGB, PIGF, PIGH, PIGK, PIGN, PIGP, PIGQ, PIGS, PIGT, PIGU, PITRM1, PLD3, PLEKHG2, PLEKHG5, PLPBP, PMP2, PMP22, PMPCA, PMPCB, PNPLA6, PNPO,
PNPT1, POLG, POLR1A, POLR1C, POLR3K, PPFIBP1, PPP2R2B, PPP3CA, PPP5C, PPT1, PRDM12, PRDM8, PRDX3, PRICKLE2, PRKCG, PRPS1, PRUNE1, PRX, PSAP, PTPA, PTPN23, PTRHD1, PUM1, PYCR2, RAB10,
RAB32, RAB39B, RAB7A, RALGPS2, RAPGEF2, RARS1, RBMX, REEP2, REPS1, RETREG1, RHOBTB2, RNF13, RNF170, RNF2, RNF220, ROGDI, RORA, RORB, RTN2, RTN4IP1, RUBCN, SAMD12, SAMD9L, SARS1, SBF1,
SBF2, SCAF4, SCN11A, SCN3A, SCYL1, SDHA, SELENOI, SEMA6B, SETD1A, SETD1B, SGCE, SH3TC2, SHQ1, SIK1, SIRT2, SLC12A1, SLC13A5, SLC18A2, SLC1A2, SLC1A4, SLC25A46, SLC30A10, SLC31A1, SLC32A1, SLC33A1,
SLC35A2, SLC35A3, SLC35B2, SLC38A3, SLC39A14, SLC44A1, SLC45A1, SLC5A6, SLC5A7, SLC6A1, SLC7A6OS, SLC9A1, SLC9A6, SMPD1, SNF8, SNIP1, SNX14, SORL1, SPAST, SPG21, SPTAN1, SPTBN2, SPTLC1, SPTLC2, SPTSSA,
SRPX2, ST3GAL3, ST3GAL5, STUB1, SUMF1, SUOX, SURF1, SV2A, SYN1, SYNJ1, SYT14, SZT2, TANGO2, TBCD, TBCE, TBCE-2, TBP, TCF4, TCP1, TDP1, TDP2, TFG, TGM6, THAP11, THG1L,
TIA1, TIAM1, TIMM50, TIMM8A, TM2D3, TMEM106B, TMEM151A, TMEM163, TMEM175, TMEM222, TMEM230, TMEM240, TMEM63A, TMEM63C, TMX2, TNRC6A, TOE1, TOR1A, TP53RK, TPP1, TPRKB, TRAK1, TRAPPC10, TRAPPC2L, TRAPPC6B,
TREM2, TREX1, TRIM2, TRIP4, TRPC3, TRPM3, TRPV4, TSC1, TSC2, TSPOAP1, TTBK2, TUBB4A, TUBGCP2, TWNK, TXN2, UBA5, UBAP1, UBQLN4, UBTF, UFM1, UFSP2, UGDH, UGP2, UNC5C, UNC80,
UQCRC1, USP25, USP7, VAC14, VAMP1, VARS1, VPS11, VPS13C, VPS13D, VPS16, VPS37A, VPS41, VPS50, VPS53, VWA3B, WARS1, WARS2, WASF1, WDR4, WDR45B, WDR73, WNK1, YARS1, YEATS2, YIPF5,
YRDC, ZEB2, ZFHX3, ZFYVE27, ZNF526, ZNHIT3

Genes annotated directly: confidence 5, MedlinePlus | confidence 4, UniProtKB-KW (173):
AIMP1, ALDH7A1, ALG13, ALS2, AMPD2, ANG, APTX, AR, ARX, ASAH1, ASPA, ATL1, ATM, ATN1, ATP13A2, ATP1A2, ATP1A3, ATXN1, ATXN2, ATXN3, BICD2, BRAT1, BSCL2, C19orf12, C9orf72,
CACNA1A, CACNA1H, CACNB4, CDKL5, CHCHD10, CHD2, CHMP1A, CHMP2B, CHRNA2, CHRNA4, CHRNB2, CLCN2, CLP1, COQ2, CSF1R, CSTB, CYP7B1, DCTN1, DEPDC5, DNM1, DYNC1H1, EFHC1, EIF2B1, EIF2B2, EIF2B3,
EIF2B4, EIF2B5, EPM2A, ERBB4, EXOSC3, FA2H, FBXO38, FGF14, FIG4, FMR1, FTL, FUS, GABRA1, GABRB1, GABRB3, GABRD, GABRG2, GARS1, GBA1, GCH1, GFAP, GJC2, GRN, HCN1, HNRNPA1,
HSPB1, HSPB3, HSPB8, IGHMBP2, ITPA, KARS1, KCNB1, KCNQ2, KCNQ3, KCNT1, L1CAM, LGI1, LMNB1, LRRK2, MATR3, NEFH, NHLRC1, NOP56, NPRL2, NPRL3, OPTN, PANK2, PARK7, PFN1, PHACTR1,
PIGA, PIK3R5, PINK1, PLA2G6, PLCB1, PLP1, PNKD, PNKP, POLR3A, POLR3B, PRICKLE1, PRKN, PRKRA, PRPH, PRRT2, PSEN1, PSEN2, QARS1, RARS2, REEP1, RELN, SACS, SCARB2, SCN1A, SCN1B,
SCN2A, SCN8A, SCN9A, SEPSECS, SERPINI1, SETX, SIGMAR1, SLC12A5, SLC12A6, SLC25A22, SLC2A1, SLC6A3, SMC1A, SMN1, SMN2, SPART, SPG11, SPG7, SPR, SQSTM1, STX1B, STXBP1, SYNE1, TAF1, TARDBP,
TBC1D24, TBK1, TECPR2, TH, THAP1, TRPM7, TSEN2, TSEN34, TSEN54, TUBA4A, UBA1, UBQLN2, UCHL1, VAPB, VCP, VPS13A, VPS35, VRK1, WASHC5, WDR45, WWOX, XRCC1, ZFYVE26

Genes annotated directly: confidence 5, MedlinePlus (95):
- ABCD1 (ATP binding cassette subfamily D member 1)
- ADGRG1 (adhesion G protein-coupled receptor G1)
- AHI1 (Abelson helper integration site 1)
- ALG3 (ALG3 alpha-1,3- mannosyltransferase)
- ARL13B (ARF like GTPase 13B)
- ASTN2 (astrotactin 2)
- B9D1 (B9 domain containing 1)
- B9D2 (B9 domain containing 2)
- BTBD9 (BTB domain containing 9)
- C2CD3 (C2 domain containing 3 centriole elongation regulator)
- CABP4 (calcium binding protein 4)
- CARF (calcium responsive transcription factor)
- CC2D2A (coiled-coil and C2 domain containing 2A)
- CCM2 (CCM2 scaffold protein)
- CEP104 (centrosomal protein 104)
- CEP120 (centrosomal protein 120)
- CEP290 (centrosomal protein 290)
- CEP41 (centrosomal protein 41)
- CFDP1 (chromatin remodeling protein CFDP1)
- COL4A1 (collagen type IV alpha 1 chain)
- CPLANE1 (ciliogenesis and planar polarity effector complex subunit 1)
- CRH (corticotropin releasing hormone)
- CSPP1 (centrosome and spindle pole associated protein 1)
- CYP27B1 (cytochrome P450 family 27 subfamily B member 1)
- DCC (DCC netrin 1 receptor)
- FOXC1 (forkhead box C1)
- FOXG1 (forkhead box G1)
- FXN (frataxin)
- HEPACAM (hepatic and glial cell adhesion molecule)
- HLA-DRB1 (major histocompatibility complex, class II, DR beta 1)
- HPSE2 (heparanase 2 (inactive))
- IFT172 (intraflagellar transport 172)
- IGSF9B (immunoglobulin superfamily member 9B)
- IL2RA (interleukin 2 receptor subunit alpha)
- IL7R (interleukin 7 receptor)
- INPP5E (inositol polyphosphate-5-phosphatase E)
- IRAG1 (inositol 1,4,5-triphosphate receptor associated 1)
- JRK (Jrk helix-turn-helix protein)
- KATNIP (katanin interacting protein)
- KCNA1 (potassium voltage-gated channel subfamily A member 1)
- KCNK5 (potassium two pore domain channel subfamily K member 5)
- KIAA0586 (KIAA0586)
- KIF7 (kinesin family member 7)
- KRIT1 (KRIT1 ankyrin repeat containing)
- MAP2K5 (mitogen-activated protein kinase kinase 5)
- MECP2 (methyl-CpG binding protein 2)
- MEF2D (myocyte enhancer factor 2D)
- MEIS1 (Meis homeobox 1)
- MICAL1 (microtubule associated monooxygenase, calponin and LIM domain containing 1)
- MKS1 (MKS transition zone complex subunit 1)
- MLC1 (modulator of VRAC current 1)
- MPPED2 (metallophosphoesterase domain containing 2)
- NOTCH3 (notch receptor 3)
- NPHP1 (nephrocystin 1)
- NRP1 (neuropilin 1)
- NTN1 (netrin 1)
- OFD1 (OFD1 centriole and centriolar satellite protein)
- PDCD10 (programmed cell death 10)
- PDE6D (phosphodiesterase 6D)
- PLCE1 (phospholipase C epsilon 1)
- POC1B (POC1 centriolar protein B)
- PRDM16 (PR/SET domain 16)
- PTPRD (protein tyrosine phosphatase receptor type D)
- RAD51 (RAD51 recombinase)
- RANBP2 (RAN binding protein 2)
- RNASET2 (ribonuclease T2)
- RNF213 (ring finger protein 213)
- RPGRIP1L (RPGRIP1 like)
- SKOR1 (SKI family transcriptional corepressor 1)
- SLC19A3 (solute carrier family 19 member 3)
- SLC1A3 (solute carrier family 1 member 3)
- SLC24A3 (solute carrier family 24 member 3)
- SLC52A2 (solute carrier family 52 member 2)
- SLC52A3 (solute carrier family 52 member 3)
- SMARCA4 (SWI/SNF related BAF chromatin remodeling complex subunit ATPase 4)
- SMARCB1 (SWI/SNF related BAF chromatin remodeling complex subunit B1)
- SUGCT (succinyl-CoA:glutarate-CoA transferase)
- TCTN1 (tectonic family member 1)
- TCTN2 (tectonic family member 2)
- TCTN3 (tectonic family member 3)
- TMEM107 (transmembrane protein 107)
- TMEM138 (transmembrane protein 138)
- TMEM216 (transmembrane protein 216)
- TMEM231 (transmembrane protein 231)
- TMEM237 (transmembrane protein 237)
- TMEM67 (transmembrane protein 67)
- TNFRSF1A (TNF receptor superfamily member 1A)
- TOX3 (TOX high mobility group box family member 3)
- TTC21B (tetratricopeptide repeat domain 21B)
- TUBB2B (tubulin beta 2B class IIb)
- XK (X-linked Kx blood group antigen, Kell and VPS13A binding protein)
- YAP1 (Yes1 associated transcriptional regulator)
- ZIC1 (Zic family zinc finger 1)
- ZIC4 (Zic family zinc finger 4)
- ZNF423 (zinc finger protein 423)

Genes annotated directly: confidence 4, AmyCo (17):
- YWHAQ (tyrosine 3-monooxygenase/tryptophan 5-monooxygenase activation protein theta)
- CLU (clusterin)
- IL6 (interleukin 6)
- CST3 (cystatin C)
- C1QA (complement C1q A chain)
- C1QC (complement C1q C chain)
- SERPINA3 (serpin family A member 3)
- C1QB (complement C1q B chain)
- HSPG2 (heparan sulfate proteoglycan 2)
- MAP1B (microtubule associated protein 1B)
- AGRN (agrin)
- CTSB (cathepsin B)
- YWHAZ (tyrosine 3-monooxygenase/tryptophan 5-monooxygenase activation protein zeta)
- APCS (amyloid P component, serum)
- A2M (alpha-2-macroglobulin)
- C3 (complement C3)
- YWHAE (tyrosine 3-monooxygenase/tryptophan 5-monooxygenase activation protein epsilon)
